Organism: Homo sapiens
Source: miEAA, GO Annotations indirect mature

microRNAs (510):
hsa-miR-346, hsa-miR-8084, hsa-miR-3196, hsa-miR-4758-5p, hsa-miR-498-5p, hsa-miR-539-5p, hsa-miR-335-5p, hsa-miR-525-5p, hsa-miR-1913, hsa-miR-302b-3p, hsa-miR-5003-5p, hsa-miR-2115-5p, hsa-miR-6768-3p, hsa-miR-552-5p, hsa-miR-27a-3p, hsa-let-7i-5p, hsa-miR-7110-5p, hsa-miR-93-3p, hsa-miR-5001-5p, hsa-miR-4671-3p, hsa-miR-548ah-5p, hsa-miR-5583-3p, hsa-miR-32-5p, hsa-miR-4705, hsa-miR-526b-3p,
hsa-miR-1-3p, hsa-miR-148b-5p, hsa-miR-8485, hsa-miR-1207-5p, hsa-miR-130b-3p, hsa-miR-29c-3p, hsa-miR-6721-5p, hsa-miR-1178-3p, hsa-miR-4747-5p, hsa-miR-222-5p, hsa-miR-765, hsa-miR-877-3p, hsa-miR-373-3p, hsa-miR-6799-3p, hsa-miR-181b-5p, hsa-miR-520f-5p, hsa-miR-5047, hsa-miR-513a-3p, hsa-miR-2682-5p, hsa-miR-3175, hsa-miR-4804-5p, hsa-miR-1248, hsa-miR-1277-5p, hsa-miR-583, hsa-miR-222-3p,
hsa-miR-1179, hsa-miR-4297, hsa-miR-1247-3p, hsa-miR-4473, hsa-miR-298, hsa-miR-216b-3p, hsa-miR-3192-3p, hsa-miR-4294, hsa-miR-519b-3p, hsa-miR-548ag, hsa-miR-6801-5p, hsa-miR-4733-5p, hsa-miR-369-3p, hsa-miR-1245b-3p, hsa-miR-6886-3p, hsa-miR-3163, hsa-miR-499a-3p, hsa-miR-93-5p, hsa-miR-6802-3p, hsa-miR-107, hsa-miR-425-5p, hsa-miR-3180-3p, hsa-miR-4279, hsa-miR-4500, hsa-miR-938,
hsa-miR-6758-5p, hsa-miR-6069, hsa-miR-4322, hsa-miR-3120-3p, hsa-miR-4481, hsa-miR-6837-5p, hsa-miR-5009-3p, hsa-miR-4498, hsa-miR-520c-3p, hsa-miR-621, hsa-miR-4796-3p, hsa-miR-3145-5p, hsa-miR-30b-5p, hsa-miR-4749-5p, hsa-miR-5682, hsa-miR-3912-3p, hsa-miR-5692c, hsa-miR-589-3p, hsa-miR-6789-3p, hsa-miR-133b, hsa-miR-544b, hsa-miR-221-3p, hsa-miR-29a-3p, hsa-miR-4296, hsa-miR-1301-3p,
hsa-miR-6501-3p, hsa-miR-520a-5p, hsa-miR-33b-3p, hsa-miR-3074-3p, hsa-miR-591, hsa-miR-548ba, hsa-miR-4307, hsa-miR-367-3p, hsa-miR-6792-5p, hsa-miR-6846-5p, hsa-let-7f-5p, hsa-miR-328-3p, hsa-miR-5581-5p, hsa-miR-18a-5p, hsa-miR-17-5p, hsa-miR-6133, hsa-miR-24-3p, hsa-miR-122-5p, hsa-miR-4766-5p, hsa-miR-761, hsa-miR-6868-3p, hsa-let-7c-5p, hsa-miR-4724-3p, hsa-miR-92a-3p, hsa-miR-3619-3p,
hsa-miR-302d-3p, hsa-miR-4775, hsa-miR-6515-5p, hsa-miR-4510, hsa-miR-23b-3p, hsa-miR-7162-3p, hsa-miR-3614-3p, hsa-miR-4736, hsa-miR-320c, hsa-miR-6072, hsa-miR-6893-5p, hsa-miR-98-5p, hsa-miR-3681-3p, hsa-miR-16-5p, hsa-miR-4517, hsa-miR-3658, hsa-miR-7113-5p, hsa-miR-3609, hsa-miR-3925-5p, hsa-miR-5194, hsa-miR-4779, hsa-miR-4526, hsa-miR-7155-5p, hsa-miR-548ai, hsa-miR-561-3p,
hsa-miR-548az-5p, hsa-miR-6792-3p, hsa-miR-367-5p, hsa-miR-145-3p, hsa-miR-302c-3p, hsa-miR-6746-3p, hsa-miR-496, hsa-miR-4684-3p, hsa-miR-4644, hsa-miR-1827, hsa-miR-1290, hsa-miR-3143, hsa-miR-6512-3p, hsa-miR-4429, hsa-miR-519d-3p, hsa-miR-4262, hsa-miR-493-3p, hsa-miR-139-3p, hsa-miR-4722-5p, hsa-miR-6825-5p, hsa-miR-653-5p, hsa-miR-4715-5p, hsa-miR-488-5p, hsa-miR-7847-3p, hsa-miR-1915-3p,
hsa-miR-374b-5p, hsa-miR-181a-5p, hsa-miR-193b-5p, hsa-miR-5586-5p, hsa-miR-3144-3p, hsa-miR-4707-5p, hsa-miR-20b-5p, hsa-miR-6755-5p, hsa-miR-3611, hsa-miR-6791-3p, hsa-miR-92b-3p, hsa-miR-6848-5p, hsa-miR-6814-5p, hsa-miR-6719-3p, hsa-miR-1180-3p, hsa-miR-4492, hsa-miR-548t-5p, hsa-miR-4762-3p, hsa-miR-181d-5p, hsa-miR-378a-5p, hsa-miR-7976, hsa-miR-1914-3p, hsa-miR-205-5p, hsa-miR-3663-3p, hsa-miR-4703-3p,
hsa-miR-6826-3p, hsa-miR-4770, hsa-miR-6816-5p, hsa-miR-670-3p, hsa-miR-590-3p, hsa-miR-3660, hsa-miR-1226-3p, hsa-miR-6869-5p, hsa-miR-6512-5p, hsa-miR-501-3p, hsa-miR-8066, hsa-miR-3622b-5p, hsa-miR-513c-3p, hsa-miR-5787, hsa-miR-4709-5p, hsa-miR-4489, hsa-miR-30d-5p, hsa-miR-190a-3p, hsa-miR-4763-3p, hsa-miR-1908-5p, hsa-miR-3194-3p, hsa-miR-6752-5p, hsa-miR-16-1-3p, hsa-miR-3529-5p, hsa-miR-3074-5p,
hsa-miR-7153-5p, hsa-miR-299-5p, hsa-miR-4284, hsa-miR-142-5p, hsa-miR-6749-3p, hsa-miR-3606-3p, hsa-miR-146a-5p, hsa-miR-30e-5p, hsa-miR-6127, hsa-miR-184, hsa-miR-21-5p, hsa-miR-455-3p, hsa-miR-603, hsa-miR-875-5p, hsa-miR-6871-3p, hsa-miR-6813-5p, hsa-miR-3173-5p, hsa-miR-615-3p, hsa-miR-520b-3p, hsa-miR-520g-3p, hsa-miR-7158-3p, hsa-miR-4259, hsa-miR-4650-3p, hsa-miR-642a-5p, hsa-miR-511-3p,
hsa-miR-375-3p, hsa-miR-192-5p, hsa-miR-6863, hsa-miR-4446-3p, hsa-miR-6831-5p, hsa-miR-6738-5p, hsa-miR-6832-5p, hsa-miR-6887-3p, hsa-miR-6818-5p, hsa-miR-4306, hsa-miR-155-5p, hsa-miR-3692-3p, hsa-miR-660-3p, hsa-miR-339-5p, hsa-let-7a-5p, hsa-miR-6507-5p, hsa-miR-6808-5p, hsa-miR-371b-5p, hsa-miR-4265, hsa-miR-3132, hsa-miR-520a-3p, hsa-miR-502-3p, hsa-miR-4695-5p, hsa-miR-616-5p, hsa-miR-3685,
hsa-miR-149-5p, hsa-miR-4681, hsa-miR-429, hsa-miR-200b-3p, hsa-miR-1229-3p, hsa-miR-4784, hsa-miR-520d-3p, hsa-miR-299-3p, hsa-miR-185-3p, hsa-miR-1228-3p, hsa-miR-4706, hsa-miR-6842-5p, hsa-miR-7152-5p, hsa-miR-103a-3p, hsa-miR-3151-3p, hsa-miR-3918, hsa-miR-302a-3p, hsa-miR-3919, hsa-miR-6756-3p, hsa-miR-124-3p, hsa-miR-6784-3p, hsa-miR-137-3p, hsa-miR-3127-5p, hsa-miR-106b-3p, hsa-miR-4738-5p,
hsa-miR-3180, hsa-miR-6849-3p, hsa-miR-320d, hsa-miR-26b-5p, hsa-miR-6727-3p, hsa-miR-4673, hsa-miR-6743-3p, hsa-miR-6511a-5p, hsa-miR-1343-5p, hsa-miR-4477a, hsa-miR-6752-3p, hsa-miR-3613-3p, hsa-miR-27b-3p, hsa-miR-4680-5p, hsa-miR-548n, hsa-miR-4649-3p, hsa-miR-4684-5p, hsa-miR-326, hsa-miR-3180-5p, hsa-miR-3152-5p, hsa-miR-1910-3p, hsa-miR-219b-3p, hsa-miR-3612, hsa-miR-3667-3p, hsa-let-7e-5p,
hsa-miR-155-3p, hsa-miR-423-3p, hsa-miR-4283, hsa-miR-762, hsa-miR-363-3p, hsa-miR-4722-3p, hsa-miR-365a-3p, hsa-miR-5088-5p, hsa-miR-573, hsa-miR-6795-3p, hsa-miR-3619-5p, hsa-miR-18a-3p, hsa-miR-146b-5p, hsa-miR-6862-3p, hsa-miR-543, hsa-miR-410-3p, hsa-miR-3613-5p, hsa-miR-6730-3p, hsa-miR-186-5p, hsa-miR-7150, hsa-miR-3616-5p, hsa-miR-3677-5p, hsa-miR-373-5p, hsa-miR-4685-5p, hsa-miR-1267,
hsa-miR-128-3p, hsa-miR-874-3p, hsa-miR-6722-3p, hsa-miR-6805-3p, hsa-miR-372-3p, hsa-miR-197-5p, hsa-miR-183-5p, hsa-miR-34a-5p, hsa-miR-215-5p, hsa-miR-519c-3p, hsa-miR-663a, hsa-miR-4506, hsa-let-7g-5p, hsa-miR-642a-3p, hsa-miR-1238-5p, hsa-miR-95-5p, hsa-miR-642b-3p, hsa-miR-6805-5p, hsa-miR-33a-5p, hsa-miR-3127-3p, hsa-miR-4324, hsa-miR-145-5p, hsa-miR-3620-3p, hsa-miR-1252-3p, hsa-miR-125a-5p,
hsa-miR-203b-3p, hsa-miR-4656, hsa-miR-6856-5p, hsa-miR-106a-5p, hsa-miR-6129, hsa-miR-5702, hsa-miR-5011-5p, hsa-miR-8082, hsa-miR-10a-5p, hsa-miR-6835-5p, hsa-miR-6836-3p, hsa-miR-6865-3p, hsa-miR-1909-3p, hsa-miR-6088, hsa-miR-892c-5p, hsa-miR-29b-2-5p, hsa-miR-451b, hsa-miR-204-5p, hsa-miR-20a-5p, hsa-miR-6829-3p, hsa-miR-320b, hsa-miR-6085, hsa-miR-25-3p, hsa-miR-186-3p, hsa-miR-606,
hsa-miR-577, hsa-miR-6891-3p, hsa-miR-4451, hsa-miR-185-5p, hsa-miR-377-3p, hsa-miR-548l, hsa-miR-6747-3p, hsa-miR-4753-3p, hsa-miR-384, hsa-miR-519a-3p, hsa-miR-6720-5p, hsa-miR-1249-5p, hsa-miR-939-5p, hsa-miR-6763-5p, hsa-miR-5197-3p, hsa-miR-27a-5p, hsa-miR-34b-5p, hsa-miR-5008-5p, hsa-miR-3150a-3p, hsa-miR-6787-5p, hsa-miR-4533, hsa-miR-4717-5p, hsa-miR-101-5p, hsa-miR-6797-5p, hsa-miR-520h,
hsa-let-7d-5p, hsa-miR-193b-3p, hsa-miR-216a-3p, hsa-miR-5590-3p, hsa-miR-4282, hsa-miR-143-3p, hsa-miR-124-5p, hsa-miR-6803-5p, hsa-miR-6764-5p, hsa-miR-302e, hsa-miR-371a-3p, hsa-miR-4745-5p, hsa-miR-371b-3p, hsa-miR-6751-5p, hsa-miR-760, hsa-miR-30c-5p, hsa-miR-324-3p, hsa-miR-1976, hsa-miR-650, hsa-miR-484, hsa-miR-1200, hsa-miR-4505, hsa-miR-153-5p, hsa-miR-3652, hsa-miR-5692b,
hsa-miR-4691-5p, hsa-miR-4698, hsa-miR-3646, hsa-miR-634, hsa-miR-519e-3p, hsa-miR-4534, hsa-miR-6855-5p, hsa-miR-515-3p, hsa-miR-1972, hsa-miR-218-5p, hsa-miR-6130, hsa-miR-1257, hsa-miR-223-5p, hsa-miR-6782-5p, hsa-miR-144-3p, hsa-miR-570-5p, hsa-miR-942-5p, hsa-miR-4430, hsa-miR-5691, hsa-miR-296-3p, hsa-miR-449c-5p, hsa-miR-3662, hsa-miR-374a-5p, hsa-miR-7106-5p, hsa-miR-940,
hsa-miR-520e-3p, hsa-miR-379-5p, hsa-miR-513a-5p, hsa-let-7b-5p, hsa-miR-4731-5p, hsa-miR-4777-3p, hsa-miR-4530, hsa-miR-129-5p, hsa-miR-181c-5p, hsa-miR-3170, hsa-miR-106b-5p, hsa-miR-4701-5p, hsa-miR-146b-3p, hsa-miR-5196-5p, hsa-miR-17-3p, hsa-miR-133a-3p, hsa-miR-197-3p, hsa-miR-1237-3p, hsa-miR-4458, hsa-miR-30a-5p, hsa-miR-4795-5p, hsa-miR-7156-3p, hsa-miR-342-3p, hsa-miR-15a-5p, hsa-miR-744-3p,
hsa-miR-3927-3p, hsa-miR-6780b-3p, hsa-miR-3150b-3p, hsa-miR-3158-5p, hsa-miR-29b-3p, hsa-miR-7852-3p, hsa-miR-320a-3p, hsa-miR-133a-5p, hsa-miR-6892-5p, hsa-miR-214-3p

microRNA set: actin filament bundle assembly (GO:0051017)
